squamous cell carcinoma
Homo sapiens, Harmonizome dataset HPO Gene-Disease Associations

A carcinoma that derives_from squamous epithelial cells. (Human Disease Ontology, DOID_1749)

Link: http://compbio.charite.de/hpoweb/showterm?id=HP:0002860
Set type: phenotype
Association: gene-phenotype associations by mapping disease genes to disease phenotypes
Measurement: association by data aggregation

Genes (17):
- BLM (BLM RecQ like helicase)
- CDKN2A (cyclin dependent kinase inhibitor 2A)
- COL7A1 (collagen type VII alpha 1 chain)
- DDB2 (damage specific DNA binding protein 2)
- DKC1 (dyskerin pseudouridine synthase 1)
- ERCC3 (ERCC excision repair 3, TFIIH core complex helicase subunit)
- GJB2 (gap junction protein beta 2)
- ING1 (inhibitor of growth family member 1)
- POLH (DNA polymerase eta)
- PTEN (phosphatase and tensin homolog)
- RECQL4 (RecQ like helicase 4)
- SLX4 (SLX4 structure-specific endonuclease subunit)
- TERC (telomerase RNA component)
- TNFRSF10B (TNF receptor superfamily member 10b)
- WNT10A (Wnt family member 10A)
- WRAP53 (WD repeat containing antisense to TP53)
- XPC (XPC complex subunit, DNA damage recognition and repair factor)
